Organism: Danio rerio
Source: Gene Ontology annotations
Aspect: cellular component
Evidence codes: ISS sequence or structural similarity

Genes annotated directly (1):
- prpf31 (PRP31 pre-mRNA processing factor 31 homolog (yeast)): part of, ISS

GO term: U4atac snRNP
A ribonucleoprotein complex that contains small nuclear RNA U4atac, a heptameric ring of Sm proteins, as well as several proteins that are unique to the U4atac snRNP, most of which remain associated with the U4atac snRNA both while the U4atac snRNP is free or assembled into the U4atac/U6atac complex or into a series of spliceosomal complexes.
Identifier: GO:0005690
Synonyms: snRNP U4atac
Parent terms: is a spliceosomal snRNP complex
